Organism: Macaca mulatta
Source: Gene Ontology annotations
Aspect: cellular component
Evidence codes: IBA biological aspect of ancestor; IEA electronic annotation

Genes annotated directly (6):
- EZR (ezrin): colocalizes with, IEA
- LAT (linker for activation of T cells): is active in, IBA
- LGALS3 (galectin 3): is active in, IBA | located in, IEA
- PRKAR1A (protein kinase cAMP-dependent type I regulatory subunit alpha): colocalizes with, IEA
- SCIMP (SLP adaptor and CSK interacting membrane protein): is active in, IBA | located in, IEA
- VAV3 (vav guanine nucleotide exchange factor 3): part of, IEA

Genes annotated directly: located in, IEA (34):
- A0A1D5QGH4
- ALCAM (activated leukocyte cell adhesion molecule)
- ARHGDIA (Rho GDP dissociation inhibitor alpha)
- ATP2B1 (ATPase plasma membrane Ca2+ transporting 1)
- BCL10 (BCL10 immune signaling adaptor)
- CARD11 (caspase recruitment domain family member 11)
- CD28 (CD28 molecule)
- CD37 (CD37 molecule)
- CD3E (CD3 epsilon subunit of T-cell receptor complex)
- CD53 (CD53 molecule)
- CD6 (CD6 molecule)
- CD81 (CD81 molecule)
- CORO1A (coronin 1A)
- CRTAM (cytotoxic and regulatory T cell molecule)
- DLG1 (discs large MAGUK scaffold protein 1)
- FYB2 (FYN binding protein 2)
- HAVCR2 (hepatitis A virus cellular receptor 2)
- ICAM1 (intercellular adhesion molecule 1)
- IL4I1 (interleukin 4 induced 1)
- ITGAL (integrin subunit alpha L)
- LCK (LCK proto-oncogene, Src family tyrosine kinase)
- MAMU-DRA (major histocompatibility complex, class II, DR alpha)
- MYH9 (myosin heavy chain 9)
- NPTN (neuroplastin)
- PDCD6IP (programmed cell death 6 interacting protein)
- PRKCQ (protein kinase C theta)
- PTPRJ (protein tyrosine phosphatase receptor type J)
- RHOH (ras homolog family member H)
- SKAP1 (src kinase associated phosphoprotein 1)
- SNX27 (sorting nexin 27)
- SOCS6 (suppressor of cytokine signaling 6)
- STOML2 (stomatin like 2)
- STX7 (syntaxin 7)
- ZAP70 (zeta chain of T cell receptor associated protein kinase 70)

Genes annotated directly: is active in, IEA (5):
- VAMP8 (vesicle associated membrane protein 8)
- SNAP23 (synaptosome associated protein 23)
- STX11 (syntaxin 11)
- STXBP2 (syntaxin binding protein 2)
- PRF1 (perforin 1)

GO term: immunological synapse
An area of close contact between a lymphocyte (T-, B-, or natural killer cell) and a target cell formed through the clustering of particular signaling and adhesion molecules and their associated membrane rafts on both the lymphocyte and the target cell and facilitating activation of the lymphocyte, transfer of membrane from the target cell to the lymphocyte, and in some situations killing of the target cell through release of secretory granules and/or death-pathway ligand-receptor interaction.
Identifier: GO:0001772
Synonyms: supramolecular activation cluster
Parent terms: is a cellular anatomical structure; part of plasma membrane
